Disease: MPS III C
Species: Homo sapiens
Database: DisGeNET, all sources
UMLS: C0086649
Class: Disease or Syndrome

Score 0.3 or more (4):
HGSNAT NAGLU GNS SGSH

Score below 0.1, mostly text-mined (2):
- EXTL2 (exostosin like glycosyltransferase 2)
- EXTL3 (exostosin like glycosyltransferase 3)
